# mesenchyme dorsal fin

Organism: Danio rerio
Source: Alliance of Genome Resources curated wild-type expression
Aspect: zebrafish anatomy

Mesenchyme part of dorsal fin.

Genes expressed here (1):
- hoxa11a (homeobox A11a): (Larval:Day 5, RNA in situ) PMID:29719716; (Larval:Day 4, RNA in situ) PMID:29719716; 1 more

Identifier: ZFA:0000788
Parent terms: is a anatomical entity; is a mesenchyme; part of dorsal fin
